Organism: Homo sapiens
Source: miEAA, NPInter mature

microRNAs (63):
- hsa-miR-103a-2-5p
- hsa-miR-105-3p
- hsa-miR-106a-3p
- hsa-miR-10a-3p
- hsa-miR-10b-3p
- hsa-miR-1183
- hsa-miR-129-5p
- hsa-miR-1297
- hsa-miR-1298-5p
- hsa-miR-130a-3p
- hsa-miR-130b-3p
- hsa-miR-132-3p
- hsa-miR-135b-5p
- hsa-miR-138-2-3p
- hsa-miR-139-3p
- hsa-miR-140-3p
- hsa-miR-144-3p
- hsa-miR-154-3p
- hsa-miR-181b-3p
- hsa-miR-205-3p
- hsa-miR-205-5p
- hsa-miR-20b-3p
- hsa-miR-212-5p
- hsa-miR-217-5p
- hsa-miR-222-3p
- hsa-miR-26a-2-3p
- hsa-miR-26b-3p
- hsa-miR-299-3p
- hsa-miR-29b-2-5p
- hsa-miR-301a-3p
- hsa-miR-301b-3p
- hsa-miR-3167
- hsa-miR-320b
- hsa-miR-320c
- hsa-miR-320d
- hsa-miR-326
- hsa-miR-330-3p
- hsa-miR-335-3p
- hsa-miR-33a-3p
- hsa-miR-33b-3p
- hsa-miR-340-5p
- hsa-miR-3666
- hsa-miR-367-3p
- hsa-miR-374a-3p
- hsa-miR-374b-3p
- hsa-miR-376a-3p
- hsa-miR-376b-3p
- hsa-miR-4251
- hsa-miR-4295
- hsa-miR-4303
- hsa-miR-4324
- hsa-miR-4329
- hsa-miR-4429
- hsa-miR-4465
- hsa-miR-449c-3p
- hsa-miR-454-3p
- hsa-miR-556-3p
- hsa-miR-569
- hsa-miR-628-3p
- hsa-miR-6835-3p
- hsa-miR-876-3p
- hsa-miR-876-5p
- hsa-miR-93-3p

microRNA set: C14orf37
